# L-cysteine transaminase activity (GO:0047801)

Organism: Mus musculus
Source: miEAA, GO Annotations indirect mature

microRNAs (1):
mmu-miR-340-5p
